Transcription factor: MAX (MYC associated transcriptional regulator X)
Species: Homo sapiens
Database: ChEA3 tissue library, urinary
Content: genes co-expressed with the factor in samples of this tissue

Co-expressed genes (300):
CALHM6, GPR65, SIGLEC17P, IFNG, CD48, RP11-425L10.1, SNX20, RPL23AP74, SASH3, TRAC, TPSAB1, KLRK1, FCGR1A, CD27, IGHGP, ADCYAP1, RP5-1099D15.1, TRDC, RP11-43D4.2, CTA-276O3.4, ADAP2, RPL13AP6, EOMES, TMEM258, RP11-277P12.6,
CCL4, RPS23P8, AC000095.12, NKG7, CD8A, RP11-434D12.1, GZMA, GZMK, TRBC1, IGHG4, TPSB2, RP11-12M9.3, CCL4L2, TRBC2, CXCR3, IGHG3, CXCR4, CD247, CD2, NR4A2, PPP3CC, RP11-253E3.1, CD3D, AC092933.3, SMCO4,
TZMP1, SIGLEC7, HCST, CD8B, XCL2, RP11-40C6.2, NCF4, NCKAP1L, TRGC2, GIMAP5, SIT1, CD37, SIRPG, GMFG, CTSW, CCL8, TBX21, AC008759.1, IGLC1, TAGAP, TMSB4XP4, RP3-370M22.8, ACKR1, IGLC7, RP11-345J4.6,
FCRL6, BCL11B, RPL7P9, ALOX5AP, BTG1, GABARAP, RP5-1174J21.1, WAS, ANXA2R, RP11-467J12.4, MTND6P4, IGKJ4, KLRF1, TIGIT, RPS3AP6, HLA-DPB1, IFITM2, ZNF267, BCL2A1, TMEM35B, XCL1, TSLP, RPL41P2, CD72, RPL18AP3,
MTND4P24, CLEC9A, CTD-2184D3.1, PRF1, CLECL1, YPEL3, CRTAM, CST7, MTND6P3, RPL13P6, RP11-563H6.1, SIGLEC14, FCER1G, AC005255.3, RPL23AP59, TRGV8, EVI2B, FGFBP2, EIF1P3, IL2RB, AP003419.11, SH2D1A, LGALS9, IGKJ1, FYB1,
PARP16, GGTA1P, GIMAP7, UBE2L3, CD4, SLC16A6, CD3E, SEPTIN7P6, AL645728.1, TYROBP, MT1A, MS4A7, ABHD16A, SLC9A9, CH17-8C20.5, IGKC, RBM4B, ITGAL, IGFLR1, VNN2, SMIM35, C15orf61, HLA-DRB1, IDS, RP11-283C24.2,
CD3G, RPL23AP1, NINJ2, LTB, RRN3P2, RP11-328L11.1, NSFL1C, RP11-302F12.1, RP11-529H20.3, CXCL13, GZMM, SLC25A28, RPL7P2, CTB-159G17.3, MTND4LP1, HLA-DQB2, MTCO2P2, BMS1P8, HLA-DRB3, RP11-67P15.1, FGR, RPL34P34, RP11-174N3.4, MTND4P13, RP5-1052M9.1,
CD69, TNF, ZNF831, FOXN3, HMGB1P22, OR5BK1P, NCR3, PZP2P, IL2RG, GPS2, CTC-398G3.1, RP11-36C20.1, GZMH, RP11-692N5.2, SNRPFP1, CTD-2320J21.1, RPL35AP4, RP11-655G22.2, RP11-230C9.1, RPL23AP58, UBE2L2, PRDM1, BACC1, RPS20P14, IMP3,
RP11-234N17.1, PLEKHO1, AP000936.1, CRTC3, RP11-643G16.4, AC008065.1, RPL23AP11, ANG, HOXB7, PTPRCAP, RNASE2, SLAMF6, CD52, RP11-24C14.1, ZNF404, RGS10, PIK3R6, PAIP2, PLEK, RGS1, COX7CP1, RUNX3, CXCL16, RP11-756A22.7, CHMP4A,
RP11-274B21.13, MS4A4A, KLF2, EEF1DP7, RPL32P14, SCML4, HCLS1, TENT4B, RP11-162A23.5, R3HDM2, NOL12, GNG2, GFI1, HLA-DRA, PPIAL4E, GPR55, CARINH, C1QTNF9B, BTF3P14, MGAM2, HEATR4, MTCO1P3, CMTM7, PABPC1P4, HLA-J,
AC012671.2, MPEG1, RPL13AP3, CCDC74BP1, TIMM8BP2, EVI2A, PIM2, SNUPN, RNASE4, GPSM3, CYCSP45, TRBV3-1, TPBGL, AC019084.7, NKX6-2, SELPLG, AC129778.2, NFATC3, TRAF3IP3, IGLJ3, RP11-771F20.1, DCANP1, STK4, AC092066.6, CCDC32,
RP4-725G10.3, RPL23AP65, XKRYP6, ARHGAP9, HDC, AC005786.3, AC007347.1, LILRA1, RP11-834C11.7, TRBV27, HCAR3, TOX, IGHV7-34-1, RP11-51F16.8, BTF3P11, CD53, LCP2, PRPF18, IGKJ2, RP11-464D20.2, RP11-574E24.3, CLEC4A, FAM161B, AC092580.1, CCDC152
